# PMC2860937__F1

Organism: Homo sapiens
Source: Harmonizome dataset PFOCR Pathway Figure Associations 2023
Set type: pathway

Caveat mTOR: aberrant signaling disrupts corticogenesis (Pathway Figure Optical Character Recognition, )

Genes (7):
BRSK1 BRSK2 MTOR PDK1 PTEN RHEB TSC2

Study: PMC2860937
Link: https://pfocr.wikipathways.org/figures/PMC2860937__F1.html
